Organism: Mus musculus
Source: DoRothEA
Confidence scale: A (highest, curated) to E (lowest, predicted from motifs or co-expression)

Confidence C, positive mode of regulation (53):
Aak1 Actb Arhgef4 Arhgef7 Arpc5l Aspscr1 Bicral Brca1 Cap1 Cbx8 Ccdc171 Cdk13 Dlg1 Dock4 Efr3a Elovl6 Erbb2 Ercc1 Exoc6 Fryl Ipo11 Larp4b Lig4 Lsm4 Mad2l1bp
Mark2 Mbnl1 Med15 Ncoa2 Nek7 Nfib Nipbl Nsd3 Oxr1 Pnkp Ptk2b Ptpn12 Pttg1ip Rabgef1 Rnf38 Sec31a Stim2 Tbc1d5 Tcf12 Tm9sf3 Tomm70a Trappc10 Ubr4 Utrn Vps13b
Vps53 Wdr37 Zfp280d

Transcription factor: Gabpa (GA repeat binding protein, alpha)
